NLRP6 inflammasome complex
Mus musculus, Gene Ontology annotations

An inflammasome complex that consists of NLRP6, PYCARD/ASC and caspase-1 or caspase-4/caspase-11.

Identifier: GO:0140738
Parent terms: is a canonical inflammasome complex
Aspect: cellular component
Evidence codes: IDA direct assay; IEA electronic annotation; ISO sequence orthology

Genes annotated directly (2):
- Nlrp6 (NLR family, pyrin domain containing 6): part of, IDA PMID:32424362; IDA PMID:34678144; IEA; ISO
- Pycard (PYD and CARD domain containing): part of, IDA PMID:34678144; IEA; ISO
